# Maculopathy With Diabetes Mellitus

Organism: Homo sapiens
Source: Harmonizome dataset DisGeNET Gene-Disease Associations
Set type: disease
Association: gene-disease associations curated from genetic association studies
Measurement: genetic association by data aggregation from genome-wide association and other genetic association studies

Genes (9):
ALK CHCHD6 RGS13 SELE TNFAIP6 TTC39C VCAM1 VEGFA ZIC1

Link: https://www.disgenet.org/browser/0/1/0/C0339471
